Organism: Schizosaccharomyces pombe
Source: PomBase single-locus phenotype annotations

Genes whose perturbation gives this phenotype (1):
- rad17 (RFC-like checkpoint protein Rad17): rad17-K118E (amino_acid_mutation, Not assayed or wild type, Western blot assay) PMID:12514100

Phenotype: decreased chromatin binding during cellular response to methyl methanesulfonate
A molecular function phenotype in which occurrence of chromatin binding by a gene product (usually a protein) in a mutant is decreased during a cellular response to methyl methanesulfonate. The affected gene product may be encoded by the mutated gene, or by a different gene, and may normally bind DNA, protein, or both in chromatin.
Identifier: FYPO:0003149
Synonyms: decreased chromatin binding during cellular response to methyl methanesulphonate; decreased chromatin binding during cellular response to MMS; reduced chromatin binding during cellular response to methyl methanesulfonate
Parent terms: is a decreased chromatin binding
